Organism: Homo sapiens
Source: MSigDB 2026.2.Hs, GO biological process

Members (50):
- EPHB2 (EPH receptor B2)
- MMD2 (monocyte to macrophage differentiation associated 2)
- SYNGAP1 (synaptic Ras GTPase activating protein 1)
- FOXM1 (forkhead box M1)
- RASA4B (RAS p21 protein activator 4B)
- SYDE1 (synapse defective Rho GTPase activating protein 1)
- SPRY3 (sprouty RTK signaling antagonist 3)
- MAPKAP1 (MAPK associated protein 1)
- NTRK1 (neurotrophic receptor tyrosine kinase 1)
- SYDE2 (synapse defective Rho GTPase homolog 2)
- NUP62 (nucleoporin 62)
- NOTCH1 (notch receptor 1)
- SPRY1 (sprouty RTK signaling antagonist 1)
- STAMBP (STAM binding protein)
- PPP2CB (protein phosphatase 2 catalytic subunit beta)
- MFN2 (mitofusin 2)
- RASGRP1 (RAS guanyl releasing protein 1)
- RASA4 (RAS p21 protein activator 4)
- RASGEF1A (RasGEF domain family member 1A)
- RASAL3 (RAS protein activator like 3)
- FGF10 (fibroblast growth factor 10)
- RASA3 (RAS p21 protein activator 3)
- SQSTM1 (sequestosome 1)
- SPRY2 (sprouty RTK signaling antagonist 2)
- RASA2 (RAS p21 protein activator 2)
- PPP1CB (protein phosphatase 1 catalytic subunit beta)
- KRAS (KRas proto-oncogene, GTPase)
- NOTCH2 (notch receptor 2)
- WHR1 (winged helix repair factor 1)
- FBP1 (fructose-bisphosphatase 1)
- PICALM (phosphatidylinositol binding clathrin assembly protein)
- NRAS (NRAS proto-oncogene, GTPase)
- FLCN (folliculin)
- TGFB2 (transforming growth factor beta 2)
- SHOC2 (SHOC2 leucine rich repeat scaffold protein)
- WNT4 (Wnt family member 4)
- IGF1 (insulin like growth factor 1)
- PPP1CC (protein phosphatase 1 catalytic subunit gamma)
- NGF (nerve growth factor)
- RASGRF1 (Ras protein specific guanine nucleotide releasing factor 1)
- LZTR1 (leucine zipper like post translational regulator 1)
- DAB2IP (DAB2 interacting protein)
- RASAL1 (RAS protein activator like 1)
- RABL3 (RAB, member of RAS oncogene family like 3)
- MRAS (muscle RAS oncogene homolog)
- SPRY4 (sprouty RTK signaling antagonist 4)
- HRAS (HRas proto-oncogene, GTPase)
- CTBP1 (C-terminal binding protein 1)
- EPO (erythropoietin)
- PPP1CA (protein phosphatase 1 catalytic subunit alpha)

Gene set: GOBP_REGULATION_OF_RAS_PROTEIN_SIGNAL_TRANSDUCTION
regulation of Ras protein signal transduction
Exact source: GO:0046578
